RNF13-related severe early-onset epileptic encephalopathy
Homo sapiens, Orphanet rare diseases and associated genes

A rare genetic multiple congenital anomalies/dysmorphic syndrome characterized by congenital microcephaly, infantile-onset epileptic encephalopathy, and profound developmental delay. Additional reported features include cortical visual impairment, sensorineural hearing loss, increased muscle tone, limb contractures, scoliosis, and dysmorphic features like midface hypoplasia, narrow forehead, short nose, narrowed nasal bridge, and small chin. Brain imaging may show thin corpus callosum and delayed myelination.

Identifier: ORPHA:544503
Parent terms: is a Multiple congenital anomalies/dysmorphic syndrome-intellectual disability; is a Rare syndromic genetic deafness; is a Monogenic disease with epilepsy; is a Genetic multiple congenital anomalies/dysmorphic syndrome-intellectual disability

Associated genes (1):
- RNF13 (ring finger protein 13): disease-causing germline mutation(s) (gain of function), PMID:30595371
